# Highly expressed in Endothelial cell aortic

Organism: Rattus norvegicus
Source: miEAA, Cellular miRNAome Highly expressed mature

microRNAs (13):
- rno-let-7c-5p
- rno-let-7f-5p
- rno-let-7i-5p
- rno-miR-100-5p
- rno-miR-10a-5p
- rno-miR-10b-5p
- rno-miR-126a-3p
- rno-miR-126a-5p
- rno-miR-181a-5p
- rno-miR-21-5p
- rno-miR-22-3p
- rno-miR-30a-5p
- rno-miR-92a-3p
